Organism: Mus musculus
Source: MSigDB 2026.2.Mm, GO biological process

Members (27):
Il1b Cr2 Cfi Cd55 Cd5l Cfp Cr1l C3 Cfh Trem2 Phb1 Serping1 Mbl2 Cd59a Cd46 Cd59b Zp3r C1qbp Masp1 C4bp Clu Susd4 A2m Cd55b Vsig4
C6 Cfhr4

Set: GOBP_REGULATION_OF_COMPLEMENT_ACTIVATION
regulation of complement activation
Exact source: GO:0030449
